Organism: Danio rerio
Source: ZFIN single-gene phenotypes, by affected structure or process
Aspect: zebrafish anatomy

Genes whose perturbation gives this phenotype (4):
- robo2 (roundabout, axon guidance receptor, homolog 2 (Drosophila)): (axon displaced to hindbrain medial region) robo2<ti272z/ti272z>; m1163Tg; zc49Tg ZDB-PUB-121214-5
- robo3 (roundabout, axon guidance receptor, homolog 3 (Drosophila)): (axon displaced to hindbrain lateral region) robo3<tw204/tw204>; zc49Tg ZDB-PUB-121214-5
- sim1a (SIM bHLH transcription factor 1a): (axon displaced to hindbrain medial region) zc49Tg + MO2-sim1a ZDB-PUB-121214-5
- arnt2 (aryl hydrocarbon receptor nuclear translocator 2): (axon displaced to hindbrain medial region) zc49Tg + MO3-arnt2 ZDB-PUB-121214-5

Further genes annotated to more specific terms (22):
- ntrk2b (neurotrophic tyrosine kinase, receptor, type 2b)
- chl1a (cell adhesion molecule L1 like a)
- lrrk2 (leucine-rich repeat kinase 2)
- ednraa (endothelin receptor type Aa)
- pink1 (PTEN induced kinase 1)
- sox10 (SRY-box transcription factor 10)
- spx (spexin hormone)
- kiss2 (kisspeptin 2)
- maoa (monoamine oxidase a)
- ankk1 (ankyrin repeat and kinase domain containing 1)
- ptk7a (protein tyrosine kinase 7a)
- dyrk1aa (dual-specificity tyrosine-(Y)-phosphorylation regulated kinase 1A, a)
- cdnf (cerebral dopamine neurotrophic factor)
- gba1 (glucosylceramidase beta 1)
- tesmin (testis expressed metallothionein like protein)
- th2 (tyrosine hydroxylase 2)
- vwc2 (von Willebrand factor C domain containing 2)
- sspo (SCO-spondin)
- manf (mesencephalic astrocyte-derived neurotrophic factor)
- lef1 (lymphoid enhancer binding factor 1)
- ndr1 (nodal-related 1)
- bsx (brain specific homeobox)

Phenotype: diencephalic nucleus
Brain nucleus part of the diencephalon.
Identifier: ZFA:0001659
Parent terms: is a multi-tissue structure; is a brain nucleus; part of diencephalon
Child terms with annotated genes: diffuse nucleus inferior lobe (1); lateral hypothalamic nucleus (1); magnocellular preoptic nucleus (1); periventricular nucleus (1); caudal periventricular hypothalamus (3); periventricular nucleus of caudal tuberculum (1); paraventricular organ (5); subcommissural organ (3); nucleus of the medial longitudinal fasciculus synencephalon (1); nucleus of the tract of the postoptic commissure (2); parvocellular preoptic nucleus (4); nucleus of the caudal commissure (1)
